nucleoside phosphate metabolic process
Homo sapiens, Harmonizome dataset GO Biological Process Annotations 2015

The chemical reactions and pathways involving any phosphorylated nucleoside. (Gene Ontology, GO_0006753)

Link: http://amigo.geneontology.org/amigo/term/GO:0006753
Set type: biological process

Genes (366):
ACACA, ACACB, ACLY, ACOT7, ACP3, ADA, ADCY1, ADCY10, ADCY2, ADCY3, ADCY4, ADCY5, ADCY6, ADCY7, ADCY8, ADCY9, ADCYAP1, ADK, ADM, ADORA2A, ADSL, ADSS1, ADSS2, AFMID, AK1,
AK2, AK3, AK5, AK6, AK7, AK8, AK9, ALDOA, ALDOB, AMPD1, AMPD2, AMPD3, APRT, AQP1, ASPDH, ATIC, ATP2B2, ATP5F1A, ATP5F1B, ATP5F1C, ATP5F1D, ATP5F1E, ATP5MC1, ATP5MC2, ATP5MC3,
ATP5ME, ATP5MF, ATP5MG, ATP5MGL, ATP5PB, ATP5PD, ATP5PF, ATP5PO, ATP6V0A1, ATP6V0A2, ATP6V0A4, ATP6V1A, ATP6V1B1, ATP6V1B2, ATP7A, B4GALNT2, BAD, BPNT1, CACNB4, CAD, CALCRL, CARD11, CASK, CAT, CGAS,
CHCHD10, CMPK1, CMPK2, CNP, COASY, CROT, CSGALNACT1, CTNS, CTPS1, CTPS2, CYB5R4, DCAKD, DCK, DCTD, DCTPP1, DCXR, DERA, DGUOK, DHFR, DHFR2, DHODH, DLG1, DLG2, DLG3, DLG4,
DMAC2L, DNPH1, DPAGT1, DPM1, DPYD, DTYMK, DUT, ENPP1, ENPP3, ENTPD1, ENTPD2, ENTPD3, ENTPD4, ENTPD5, ENTPD8, EXTL2, FHIT, FIGNL1, FLAD1, FMO1, FMO2, FUT8, FXN, G6PD, GALT,
GARS1, GART, GCK, GDA, GFPT1, GFPT2, GFUS, GLYR1, GMDS, GMPPA, GMPPB, GMPR, GMPR2, GMPS, GNE, GNPNAT1, GPD1, GPD1L, GPX1, GUCA2B, GUCY1A1, GUCY1A2, GUCY1B1, GUCY2C, GUCY2D,
GUCY2F, GUK1, H6PD, HAAO, HIBADH, HINT1, HMGCR, HPRT1, HTR2B, HTR2C, IDH1, IDH3B, IMPDH1, IMPDH2, ITPA, KARS1, KCNAB2, KMO, KYNU, LDHB, LDHC, MAGI3, MAPDA, MBD4, MCCC2,
MCEE, MDH1, MDH2, ME1, MGAT1, MLYCD, MPG, MPI, MPP1, MPP2, MPP3, MSH2, MT-ATP6, MT-ATP8, MT-CO1, MTHFD1, MTHFD2L, MUTYH, NADK, NADK2, NADSYN1, NAMPT, NAPRT, NAXD, NAXE,
NDUFA10, NDUFS1, NIPSNAP2, NME1, NME3, NME4, NME5, NME6, NME7, NME8, NME9, NMNAT1, NMNAT2, NMNAT3, NMRK1, NMRK2, NOX1, NPPA, NPPB, NPPC, NPR1, NPR2, NSF, NT5C, NT5C1A,
NT5C2, NT5C3A, NT5C3B, NT5E, NT5M, NTHL1, NUDT1, NUDT12, NUDT15, NUDT16, NUDT18, NUDT3, NUDT4, NUDT5, NUDT7, NUDT9, OGA, OGDH, OGG1, PAICS, PANK1, PANK2, PANK3, PANK4, PAPSS1,
PAPSS2, PCK2, PDE10A, PDE11A, PDE1A, PDE1B, PDE2A, PDE3A, PDE3B, PDE4A, PDE4B, PDE4C, PDE4D, PDE5A, PDE6A, PDE6B, PDE7A, PDE7B, PDE8A, PDE8B, PFAS, PGD, PGLS, PGM3, PKLR,
PMM1, PMM2, PNKP, PNP, PPAT, PPCDC, PPCS, PRKAG2, PRPS1, PRPS1L1, PRPS2, PRPSAP1, PRPSAP2, PRTFDC1, PTGIS, PTGS2, PTH, PTHLH, PUDP, QPRT, RAMP2, REXO2, RFK, RNASEH2B, RORA,
RP2, RPE, RPEL1, RPIA, RRM1, RRM2, RRM2B, SAMHD1, SLC25A13, SLC25A25, SLC26A1, SLC26A2, SLC35A3, SLC35B2, SLC35B3, SLC35D1, SMARCAD1, SMUG1, STOML2, SULT1A1, SULT1A2, SULT1B1, SULT1C2, SULT1C4, SULT1E1,
SULT2A1, SULT2B1, SULT4A1, SURF1, TAAR1, TALDO1, TBPL1, TCIRG1, TDG, TEFM, TGDS, TGFB1, TJP2, TK1, TK2, TKT, TP53I3, TPI1, TYMP, TYMS, UAP1, UCK1, UCK2, UCKL1, UCN2,
UGDH, UGGT1, UGGT2, UGP2, UMPS, UNG, UPP1, UPP2, UPRT, UQCRB, UQCRC1, UQCRC2, UQCRH, UXS1, VPS9D1, XDH
